Organism: Macaca mulatta
Source: Gene Ontology annotations
Aspect: biological process
Further genes annotated only to more specific terms: 317
Evidence codes: IBA biological aspect of ancestor; IEA electronic annotation; ISS sequence or structural similarity

Genes annotated directly (5):
- FRY (FRY microtubule binding protein): involved in, IEA; IBA
- FRYL (FRY like transcription coactivator): involved in, IEA; IBA
- LRATD1 (LRAT domain containing 1): involved in, IBA; IEA
- MED1 (mediator complex subunit 1): involved in, IEA; ISS
- TGFB2 (transforming growth factor beta 2): involved in, ISS; IEA

Genes annotated directly: involved in, IBA (27):
CAP1, CAP2, CDH1, CDH10, CDH11, CDH12, CDH13, CDH15, CDH17, CDH18, CDH19, CDH2, CDH20, CDH22, CDH24, CDH26, CDH3, CDH4, CDH5, CDH6, CDH7, CDH8, CDH9, CYFIP1, CYFIP2,
NCKAP1L, SHROOM1

Genes annotated directly: involved in, IEA (16):
- ARHGEF2 (Rho/Rac guanine nucleotide exchange factor 2)
- CLU (clusterin)
- F7DYX8
- GREM1 (gremlin 1, DAN family BMP antagonist)
- ITPR1 (inositol 1,4,5-trisphosphate receptor type 1)
- LOC695935 (protocadherin Fat 3)
- LST1 (leukocyte specific transcript 1)
- MSX1 (msh homeobox 1)
- MYH9 (myosin heavy chain 9)
- NFIA (nuclear factor I A)
- NOX4 (NADPH oxidase 4)
- PLEC (plectin)
- PTPRO (protein tyrosine phosphatase receptor type O)
- SSH1 (slingshot protein phosphatase 1)
- VDR (vitamin D receptor)
- WNT3 (Wnt family member 3)

GO term: cell morphogenesis
The developmental process in which the size or shape of a cell is generated and organized.
Identifier: GO:0000902
Synonyms: cellular morphogenesis
Parent terms: is a anatomical structure morphogenesis
Child terms with annotated genes: epithelial cell morphogenesis (16); unidimensional cell growth (2); formation of radial glial scaffolds (1); platelet morphogenesis (11); cell morphogenesis involved in neuron differentiation (238); cell projection morphogenesis (278); establishment of bipolar cell polarity involved in cell morphogenesis (1); lens fiber cell morphogenesis (4); endothelial to hematopoietic transition (1)
